GO term: general transcription initiation factor binding
Species: Bos taurus
Database: Gene Ontology annotations
Description: Binding to a general transcription initiation factor, a protein that contributes to transcription start site selection and transcription initiation.
Identifier: GO:0140296
Parent terms: is a transcription factor binding
Child terms with annotated genes: RNA polymerase III general transcription initiation factor binding (1); RNA polymerase II general transcription initiation factor binding (14); TBP-class protein binding (14)
Aspect: molecular function
Evidence codes: IEA electronic annotation; ISS sequence or structural similarity

Genes annotated directly (1):
- PSMC5 (proteasome 26S subunit, ATPase 5): enables, ISS; IEA

Genes annotated directly: enables, IEA (5):
- FOXF2 (forkhead box F2)
- IGHMBP2 (immunoglobulin mu DNA binding protein 2)
- JUN (Jun proto-oncogene, AP-1 transcription factor subunit)
- RELA (RELA proto-oncogene, NF-kB subunit)
- RUVBL2 (RuvB like AAA ATPase 2)

Further genes annotated to more specific terms (22):
- AR (androgen receptor)
- BRF1 (BRF1 RNA polymerase III transcription initiation factor subunit)
- BRF2 (BRF2 RNA polymerase III transcription initiation factor subunit)
- BTAF1 (B-TFIID TATA-box binding protein associated factor 1)
- CAND2 (cullin associated and neddylation dissociated 2 (putative))
- CTDP1 (CTD phosphatase subunit 1)
- ERCC1 (ERCC excision repair 1, endonuclease non-catalytic subunit)
- ERCC4 (ERCC excision repair 4, endonuclease catalytic subunit)
- ESR1 (estrogen receptor 1)
- GTF2A1 (general transcription factor IIA subunit 1)
- GTF2A2 (general transcription factor IIA subunit 2)
- GTF2B (general transcription factor IIB)
- GTF2E2 (general transcription factor IIE subunit 2)
- GTF2F1 (general transcription factor IIF subunit 1)
- MTOR (mechanistic target of rapamycin kinase)
- NACA (nascent polypeptide associated complex subunit alpha)
- NOP58 (NOP58 ribonucleoprotein)
- NR3C1 (nuclear receptor subfamily 3 group C member 1)
- RUVBL1 (RuvB like AAA ATPase 1)
- TAF1 (TATA-box binding protein associated factor 1)
- TAF12 (TATA-box binding protein associated factor 12)
- TAF7 (TATA-box binding protein associated factor 7)
